# Leukemia_Bal05_15genes

Organism: Homo sapiens
Source: GeneSigDB
Tissue: Leukemia
Study organism: Human
Platform: Custom cDNA Array
Source paper: PMID 15896717, Table61

Table 6 Deregulation of DNA repair proteins in acutely HTLV-1 transformed cells a Also reported by de La Fuente et al. [29].
b Also reported by Pise-Masison et al. [27].

Genes (15):
PARP1 RUVBL2 POLD4 RUVBL1 POLD2 POLD1 ERCC6 ERCC3 XRCC3 PCNA XAB2 TENT4A HMGN1 DDB1 ERCC5
